Organism: Homo sapiens
Source: KEA3, Cheng.KSIN library
Content: kinase-substrate interactions compiled by Cheng and colleagues

Substrates (5):
VHL, PRKCD, ASAP3, PDCD10, HLCS

Kinase: STK25 (serine/threonine kinase 25)
